Disease: polymyositis
Species: Danio rerio
Database: Alliance of Genome Resources disease annotations
Description: A myositis that is characterized by muscle weakness affecting both sides of your body.
Identifier: DOID:0080745
Synonyms: idiopathic polymyositis; Multiple Myositis; Myositides, Multiple; polymyositides; polymyositis ossificans
Parent terms: is a autoimmune disease of musculoskeletal system; is a primary immunodeficiency disease; is a myositis
Child terms with annotated genes: dermatomyositis (59)
Evidence codes: IEA electronic annotation

Associated genes (16):
- ifng1r (interferon gamma related): marker via orthology, IEA based on IFNG (Hsa)
- il4 (interleukin 4): marker via orthology, IEA based on IL4 (Hsa)
- ccr2 (C-C motif chemokine receptor 2): marker via orthology, IEA based on CCR2 (Hsa)
- pms1 (PMS1 homolog 1, mismatch repair system component): implicated via orthology, IEA based on PMS1 (Hsa)
- ifng1 (interferon gamma 1): marker via orthology, IEA based on IFNG (Hsa)
- hgfa (hepatocyte growth factor a): marker via orthology, IEA based on HGF (Hsa)
- ccr11.1 (chemokine (C-C motif) receptor 11.1): marker via orthology, IEA based on CCR2 (Hsa)
- stat4 (signal transducer and activator of transcription 4): implicated via orthology, IEA based on STAT4 (Hsa)
- tnfrsf1b (tumor necrosis factor receptor superfamily, member 1B): marker via orthology, IEA based on TNFRSF1B (Hsa)
- mmp9 (matrix metallopeptidase 9): marker via orthology, IEA based on MMP9 (Hsa)
- slit2 (slit homolog 2 (Drosophila)): marker via orthology, IEA based on SLIT2 (Hsa)
- tnfrsf1a (tumor necrosis factor receptor superfamily, member 1a): marker via orthology, IEA based on TNFRSF1A (Hsa)
- robo1 (roundabout, axon guidance receptor, homolog 1 (Drosophila)): marker via orthology, IEA based on ROBO1 (Hsa)
- elna (elastin a): implicated via orthology, IEA based on ELN (Hsa)
- elnb (elastin b): implicated via orthology, IEA based on ELN (Hsa)
- hgfb (hepatocyte growth factor b): marker via orthology, IEA based on HGF (Hsa)

Further genes annotated to more specific terms (47):
aars2, angptl2a, angptl2b, bfb, c3a.1, c3a.2, c3a.3, c3a.4, c3a.6, c3b.1, c3b.2, cd36, cd40, cd40lg, cfb, cfbl, fas, gstm.1, gstm.2, havcr2, hbl1, hbl2, hbl4, lta, mbl2,
mhc1uba, mhc1uma, mhc1zba, mhc1zca, mhc1zda, mhc1zea, mhc1zfa, mhc1zja, mhc2daa, mhc2dga, otulina, otulinb, si:busm1-194e12.8, thbd, tlr2, tlr4ba, tlr9, tnfa, tnfb, vdra, vdrb, zgc:123107
